ectodermal dysplasia 15, hypohidrotic/hair type
Homo sapiens, GenCC gene-disease validity submissions

Identifier: MONDO:0032804

Genes (1):
- CST6 (cystatin E/M): limited (autosomal recessive, Ambry Genetics); strong (autosomal recessive, Labcorp Genetics (formerly Invitae)) PMID:30425301 PMID:36371786
